Disease: Basal Ganglia Diseases
Species: Homo sapiens
Database: DisGeNET, curated associations
UMLS: C0004782
Class: Disease or Syndrome

Associated genes (12):
- CYP2D6 (cytochrome P450 family 2 subfamily D member 6 (gene/pseudogene)): score 0.30; CTD; 1 papers
- DRD2 (dopamine receptor D2): score 0.30; CTD; 5 papers
- DRD3 (dopamine receptor D3): score 0.30; CTD; 1 papers
- HTR2A (5-hydroxytryptamine receptor 2A): score 0.30; CTD; 1 papers
- PDGFB (platelet derived growth factor subunit B): score 0.30; CTD; 1 papers
- PDGFRB (platelet derived growth factor receptor beta): score 0.30; CTD; 1 papers
- PRL (prolactin): score 0.30; CTD; 1 papers
- SLC20A2 (solute carrier family 20 member 2): score 0.30; CTD; 1 papers
- PDE8B (phosphodiesterase 8B): score 0.30; CTD; 1 papers
- XPR1 (xenotropic and polytropic retrovirus receptor 1): score 0.30; CTD; 1 papers
- MICU1 (mitochondrial calcium uptake 1): score 0.30; CTD; 1 papers
- SLC19A3 (solute carrier family 19 member 3): score 0.30; CTD; 1 papers
